Organism: Homo sapiens
Source: Harmonizome dataset GTEx Tissue-Specific Aging Signatures
Set type: tissue sample
Association: gene-tissue sample associations by differential expression of gene across tissue samples
Measurement: gene expression by RNA-seq

Increased expression (250):
EDA2R, RASEF, NTNG1, NTM, TFAP2B, CDKN2A, FRMD5, PARP8, RUNX2, RASGEF1C, HNF4G, COL7A1, AQP11, ATP2B2, HOXD10, CYFIP2, HAND2, L1CAM, SLC35F3, CORO2B, LRRTM2, KIF5A, HAND2-AS1, PAPPA, APC2,
ME3, LSAMP, SH3BP2, TMOD2, ZMAT3, OPCML, PLEKHH1, MYRF, MGAT5B, PTCHD4, ADGRB3, RAP1GAP2, AKAP19, CNTN2, DAB1, ARAP2, LINC00327, TNFRSF19, PPFIBP2, ITGB8, SHH, GALR1, GAP43, PTPRZ1, FGF5,
SPIB, HOXD9, PDE1C, COBL, ABCB5, NEFL, GSAP, LRRCC1, NEDD4L, MIR3142HG, MYO5A, ANKRD6, F2RL2, MIR34AHG, RXRG, EPHA6, PLAAT4, GRIK2, PCDHB6, TMEM229B, TCF7, SMIM5, ARHGEF4, MTSS2, DRAXIN,
KCNMB4, ZNF516, GFRA3, ACP6, EPS8L2, RASGRF1, DNM3, SCN9A, CSMD3, NUDT3, KCTD1, TRIM9, STK32A, MICALL2, DDB2, DLGAP1, TLL2, LGI4, BTC, ITGB4, BRSK1, RALYL, NIM1K, FAM171A1, CNIH3,
TNK1, MDK, SYT10, DRD2, CPNE7, STEAP1B, C1orf198, PPP2R2B, IL15, ABCB4, HLA-DOA, APOBEC3H, SOX2-OT, GRIK3, SORCS1, PALD1, TMTC4, RALGPS1, FAM181B, NRN1, SLC14A1, TMEM176B, POLH, TLE1, ARHGEF6,
NRXN1, REC8, MAP4K5, BEX1, CIITA, CMTM7, HLA-DRB1, FIGN, IL17RE, CADM1, SCN7A, GRIN2B, NRG1, TVP23A, MYO1E, TOX3, CASP1, B4GALNT4, GSTO2, APOBEC3G, FHDC1, LZTS1, AHR, SUPT3H, BHLHE22,
ARHGEF10, MYOT, STARD13, DOK6, TP53INP2, ADD3, PYHIN1, TRDN, PRDM16, LRP1B, SCN8A, SYNPO, FLRT1, ZNF503, CHL1-AS2, CD74, CERKL, TRAM1L1, GDNF, INPP4A, TFAP2E, NCAM1, GRIK4, GSN-AS1, CNKSR3,
PARP10, RYR1, DDO, RARRES2, RAD9B, ABLIM3, SYCP2, UNC13D, SLF2, TMEM176A, RAB38, INSC, MISO1, PCDHA2, SLC22A17, RADX, EPHA3, FREM2, SEMA6D, LEF1, MAN2A2, TBC1D32, PRIMA1, ITGA4, ALK,
TTYH1, MACROD2, LIMD2, LOC101928847, EFCAB5, ANK3, GBP1, PLCE1, MROH7, EOMES, TMEM178B, PLAG1, CEBPB-AS1, HLA-DMA, ZNF385C, SP140L, SLC44A3, GPR155, PRDM5, KIFC3, LINC00484, ACOT11, HOXC8, CYP2U1, HLA-DPA1,
ST3GAL6, MDGA1, MGAT4C, KRT16, LNCTAM34A, APOBEC3F, PRSS23, SPATA13, LRRC4, LINC01550, ANO5, ZNF853, GPALPP1, WDR97, NR2F2-AS1, F2R, PATL2, PPP2R3B, WARS2-AS1, PFKFB4, VPS13C, HLA-DRA, FXYD1, PTPRJ, NKD2

Decreased expression (250):
MYLIP, ITGB5, TMEM132C, AGTR1, ZNF518B, COL12A1, PRKAG2, GAS1, ACP2, CILP, ZDHHC3, PEA15, NTN1, TGFA, THRB, WSB2, DMTN, ADAMTS5, PCOLCE2, ECHDC1, DKK2, ABCG1, MAMDC2, TIE1, ELOVL1,
C19orf12, GDE1, NPR1, ATP6V1H, KREMEN1, S100A1, GCLM, GRK5, SEPTIN11, TSKU, MN1, ADH1C, SMPDL3A, BOK, MOB3B, PRXL2A, MGLL, DDAH1, CLDN14, KCNJ8, S100A13, PLEKHF1, ZBTB7B, SH3BGRL2, WASF3,
ZEB1, SLC2A4, ELOA, AOX1, RAI2, RILP, GHR, RPS6KA2, CAV1, WNT11, PROCR, CNIH4, TES, SCN4A, ACOX1, PLPP3, TGFBR3, CAMK1D, CA4, ATP10A, SRPX2, SSR3, PCSK6, CCDC69, CENPN,
SGPP1, DPH3, DIAPH2, DCLK1, FBLN5, PLA2G2A, FBXL7, SLC35C1, PI15, KDM7A-DT, YPEL2, NKIRAS2, MYO1B, MEDAG, CCDC192, CCNA1, RACGAP1, PTPRG, ETNPPL, SPOCK1, STXBP6, ATG9A, EMILIN2, IL20RB, SIRPA,
MFGE8, JCAD, FGFRL1, NACC1, TESK2, LYPD6, SLPI, NINJ2, CPEB4, CHEK2, AGPAT4, LACTB2, UCHL3, VLDLR, ADO, ERRFI1, ENPP2, STARD8, ATP1A1, PHACTR2, FAM234A, NAA60, AKR1B1, BAG5, EHD2,
CD38, ITPR2, CAPN11, COL4A4, TBC1D9, TMOD1, PTS, TIPARP, FICD, PLPPR1, RASL10B, PPL, CHST2, CDO1, SLC25A18, PALM, BPNT2, PDGFRA, DEGS1, ZDHHC14, ATP1B3, MYO1D, MTPN, GABARAPL1, TMEM150C,
AVEN, ABL1, TCAIM, EFCAB3P1, ASS1, UBE2G1, RAET1E, SQOR, CHP1, MEGF11, ACP7, RGN, SEL1L3, ESRRA, HIGD2A, MSX1, ME1, EBF1, CDK14, SLC12A2, TOR1B, AKR1C1, ARPC5L, ATP9A, VDAC1,
UAP1, RASD1, SERINC3, DOCK11, PRDX6, OSTM1, SMPD1, MTARC1, STMP1, FILIP1, PEDS1, HAGH, MLIP, TPST2, MGST2, CAV2, CTIF, LINC02381, DERA, PDE4A, VKORC1L1, NPY, PAM, PLEKHG6, BBLN,
TSPAN4, SSTR2, AIFM2, MPZL1, KPNA2, SELENOS, PKN3, RANBP17, MMP3, CEMIP2, GALNT14, ACSL1, PCDH18, ANXA4, PRR5, KIF3B, NFYB, LIMCH1, MSRA, SPTB, TBX3, CLEC16A, CHRDL1, AR, CD36,
E2F6, ELANE, FZD5, SLC35F6, PRADC1, RTN4, CDYL2, CLDN12, SLC25A10, FGL2, SRL, AK4, DERL1, MAOA, MTCH2, YWHAG, GPD1, EDARADD, YBX2, PARVA, DLD, SIAH2, PC, TMEM127, PPP3R1

Set: GTEx Nerve 20-29 vs 70-79
aging signature described by "GTEx [Tissue] [Background Age] vs [Sample Age]" (Genotype Tissue Expression)
